Organism: Homo sapiens
Source: Gene Ontology annotations
Aspect: biological process
Evidence codes: IEA electronic annotation; ISS sequence or structural similarity

Genes annotated directly (4):
- SSH1 (slingshot protein phosphatase 1): involved in, IEA
- PPFIA1 (PPFI scaffold protein A1): involved in, IEA
- ZDHHC2 (zDHHC palmitoyltransferase 2): involved in, ISS; IEA
- GIT1 (GIT ArfGAP 1): involved in, IEA

GO term: positive regulation of AMPA glutamate receptor clustering
Any process that activates or increases the frequency, rate or extent of AMPA glutamate receptor clustering.
Identifier: GO:1904719
Synonyms: positive regulation of alpha-amino-3-hydroxy-5-methyl-4-isoxazole propionate selective glutamate receptor clustering; positive regulation of AMPA receptor clustering; up regulation of alpha-amino-3-hydroxy-5-methyl-4-isoxazole propionate selective glutamate receptor clustering; up regulation of AMPA glutamate receptor clustering; up regulation of AMPA receptor clustering; up-regulation of alpha-amino-3-hydroxy-5-methyl-4-isoxazole propionate selective glutamate receptor clustering
Parent terms: is a positive regulation of postsynaptic membrane organization; is a positive regulation of receptor clustering; is a regulation of AMPA glutamate receptor clustering
Regulates: positively regulates AMPA glutamate receptor clustering
